heme catabolic process (GO:0042167)
Homo sapiens, miEAA, GO Annotations indirect mature

microRNAs (112):
hsa-miR-199a-5p, hsa-miR-511-5p, hsa-miR-24-3p, hsa-miR-134-5p, hsa-miR-6775-3p, hsa-miR-124-3p, hsa-miR-525-5p, hsa-miR-127-5p, hsa-miR-4430, hsa-miR-329-3p, hsa-miR-145-5p, hsa-miR-3180-5p, hsa-miR-490-3p, hsa-miR-548o-3p, hsa-miR-5193, hsa-miR-6781-3p, hsa-miR-5001-5p, hsa-miR-335-5p, hsa-miR-3126-5p, hsa-miR-4446-3p, hsa-miR-9-5p, hsa-miR-6849-5p, hsa-miR-524-5p, hsa-miR-4457, hsa-miR-3138,
hsa-miR-1-3p, hsa-miR-3612, hsa-miR-1470, hsa-miR-186-5p, hsa-miR-3667-3p, hsa-miR-224-5p, hsa-miR-4691-5p, hsa-miR-5008-5p, hsa-miR-3941, hsa-miR-3681-3p, hsa-miR-26b-5p, hsa-miR-532-3p, hsa-miR-4469, hsa-miR-142-5p, hsa-miR-640, hsa-miR-7-5p, hsa-miR-4498, hsa-miR-125b-5p, hsa-miR-615-3p, hsa-miR-3681-5p, hsa-miR-4789-5p, hsa-miR-4645-5p, hsa-miR-6749-3p, hsa-miR-6875-5p, hsa-miR-3652,
hsa-miR-23b-3p, hsa-miR-4721, hsa-miR-362-3p, hsa-miR-660-3p, hsa-miR-2682-3p, hsa-miR-4492, hsa-miR-98-5p, hsa-miR-6792-3p, hsa-miR-4448, hsa-miR-6836-3p, hsa-miR-128-3p, hsa-miR-4673, hsa-miR-216a-3p, hsa-miR-1323, hsa-miR-4443, hsa-miR-340-5p, hsa-miR-7976, hsa-miR-4639-3p, hsa-miR-6758-5p, hsa-miR-520d-5p, hsa-miR-1825, hsa-miR-520a-5p, hsa-miR-199b-5p, hsa-miR-17-5p, hsa-miR-1291,
hsa-miR-188-3p, hsa-miR-6856-5p, hsa-miR-5011-5p, hsa-miR-5195-3p, hsa-miR-3936, hsa-miR-6867-3p, hsa-miR-4789-3p, hsa-miR-4287, hsa-miR-8485, hsa-miR-122-5p, hsa-let-7b-5p, hsa-miR-603, hsa-miR-6734-3p, hsa-miR-361-3p, hsa-miR-16-5p, hsa-miR-190a-3p, hsa-miR-5590-3p, hsa-miR-196a-5p, hsa-miR-148b-3p, hsa-miR-4685-3p, hsa-miR-6743-5p, hsa-miR-6873-5p, hsa-miR-762, hsa-miR-1277-5p, hsa-miR-4688,
hsa-miR-3152-5p, hsa-miR-3135b, hsa-miR-4667-3p, hsa-miR-6080, hsa-miR-650, hsa-miR-5582-3p, hsa-miR-345-5p, hsa-miR-339-5p, hsa-miR-7845-5p, hsa-miR-5590-5p, hsa-miR-218-5p, hsa-miR-7113-3p
